GO term: cellular response to glucose stimulus
Species: Candida tropicalis MYA-3404
Database: Gene Ontology annotations
Description: Any process that results in a change in state or activity of a cell (in terms of movement, secretion, enzyme production, gene expression, etc.) as a result of a glucose stimulus.
Identifier: GO:0071333
Parent terms: is a intracellular glucose homeostasis; is a response to glucose; is a cellular response to hexose stimulus
Aspect: biological process
Evidence codes: IEA electronic annotation

Genes annotated directly: acts upstream of or within, IEA (4):
CSC25, GPA2, GPR1, RAS1
